# PAK6 (p21 (RAC1) activated kinase 6)

Organism: Homo sapiens
Source: KEA3, Cheng.PPI library
Content: binding partners compiled by Cheng and colleagues

Interacting proteins (11):
AR CDC42 CDK1 ESR1 LNX1 MAPK14 NEK6 SEMA3B SNX2 TPD52L1 YWHAQ
